Organism: Homo sapiens
Source: Enrichr library Jensen COMPARTMENTS
Set type: proteins located in a subcellular compartment
Resource: http://compartments.jensenlab.org/

Genes (18):
- BTG2 (BTG anti-proliferation factor 2)
- CDC34 (cell division cycle 34, ubiquitin conjugating enzyme)
- CDK1 (cyclin dependent kinase 1)
- CDK2 (cyclin dependent kinase 2)
- CDKN1A (cyclin dependent kinase inhibitor 1A)
- CDKN1B (cyclin dependent kinase inhibitor 1B)
- CKS1B (CDC28 protein kinase regulatory subunit 1B)
- CKS1BP7 (CDC28 protein kinase regulatory subunit 1B pseudogene 7)
- CUL1 (cullin 1)
- FOXM1 (forkhead box M1)
- HINT1 (histidine triad nucleotide binding protein 1)
- RELB (RELB proto-oncogene, NF-kB subunit)
- SKP1 (S-phase kinase associated protein 1)
- SKP2 (S-phase kinase associated protein 2)
- TOB1 (transducer of ERBB2, 1)
- TSC1 (TSC complex subunit 1)
- USP18 (ubiquitin specific peptidase 18)
- YJU2B (YJU2 splicing factor homolog B)

Gene set: SCF-Skp2 ubiquitin ligase complex
